Organism: Saccharomyces cerevisiae S288C
Source: Gene Ontology annotations
Aspect: cellular component
Evidence codes: IEA electronic annotation

Genes annotated directly: located in, IEA (9):
- APL4 (AP-1 complex subunit gamma)
- APL5 (Apl5p)
- APL6 (AP-3 complex subunit beta)
- APM1 (Apm1p)
- APM2 (Apm2p)
- APM4 (Apm4p)
- APS1 (Aps1p)
- ENT3 (Ent3p)
- MIL1 (Mil1p)

Further genes annotated to more specific terms (11):
APL3, CHC1, ENT2, ENT5, ENT4, ENT1, APS2, CCC2, CLC1, APL1, APL2

GO term: clathrin-coated vesicle membrane
The lipid bilayer surrounding a clathrin-coated vesicle.
Identifier: GO:0030665
Parent terms: is a coated vesicle membrane; part of clathrin-coated vesicle
Child terms with annotated genes: trans-Golgi network transport vesicle membrane (9); clathrin vesicle coat (16); clathrin-coated endocytic vesicle membrane (4)
